Gene set: berbamine
Species: Homo sapiens
Database: Harmonizome dataset CTD Gene-Chemical Interactions
Description: An isoquinoline that has formula C37H40N2O6. (Chemical Entities of Biological Interest Ontology, CHEBI_3063)
Link: http://ctdbase.org/detail.go?type=chem&acc=C027870
Set type: chemical
Association: gene-chemical associations by manual literature curation
Measurement: association by literature curation

Genes (9):
- BCL2L1 (BCL2 like 1)
- BID (BH3 interacting domain death agonist)
- BIRC5 (baculoviral IAP repeat containing 5)
- CASP3 (caspase 3)
- CCND1 (cyclin D1)
- CHUK (component of inhibitor of nuclear factor kappa B kinase complex)
- NFKBIA (NFKB inhibitor alpha)
- RELA (RELA proto-oncogene, NF-kB subunit)
- TNFAIP3 (TNF alpha induced protein 3)
